Organism: Homo sapiens
Source: Gene Ontology annotations
Aspect: cellular component
Evidence codes: IBA biological aspect of ancestor; IDA direct assay; IEA electronic annotation; IPI physical interaction; ISS sequence or structural similarity; NAS non-traceable author statement

Genes annotated directly (8):
- DLAT (dihydrolipoamide S-acetyltransferase): part of, IPI PMID:19240034; IDA PMID:25525879; NAS PMID:3191998; IDA PMID:9242632; 2 more
- DLD: part of, IDA PMID:14638692; IPI PMID:19240034; IDA PMID:9242632; IEA
- PDHA1: part of, IDA PMID:19081061; IPI PMID:19240034; IBA; IEA
- PDHA2: part of, IDA PMID:14638692; IBA; IEA
- PDHB: part of, IDA PMID:19081061; IPI PMID:19240034; IBA
- PDHX: part of, IPI PMID:19240034; IDA PMID:25525879; IDA PMID:9242632; IEA; 1 more
- PDK1: part of, IEA
- PDK2: part of, ISS; IEA

GO term: pyruvate dehydrogenase complex
A multi-enzyme complex that catalyzes the oxidative decarboxylation of pyruvate to form acetyl-CoA. The complex comprises multiple copies of three enzymes referred to as E1, E2 and E3: pyruvate dehydrogenase (E1, which may be a homodimer or a heterotetramer of two alpha and two beta subunits, depending on species), dihydrolipoamide S-acetyltransferase (E2), and dihydrolipoamide dehydrogenase (E3). Additional proteins may also be present.
Identifier: GO:0045254
Synonyms: pyruvate dehydrogenase complex (lipoamide)
Parent terms: is a alpha-ketoacid dehydrogenase complex; is a acetyltransferase complex
